Organism: Mus musculus
Source: miEAA, GO Annotations indirect mature

microRNAs (75):
mmu-miR-105, mmu-miR-106a-5p, mmu-miR-106b-5p, mmu-miR-1187, mmu-miR-1191a, mmu-miR-1198-5p, mmu-miR-1264-3p, mmu-miR-129-5p, mmu-miR-145a-5p, mmu-miR-146a-3p, mmu-miR-146a-5p, mmu-miR-149-5p, mmu-miR-155-5p, mmu-miR-17-5p, mmu-miR-1897-5p, mmu-miR-1971, mmu-miR-1981-5p, mmu-miR-19b-3p, mmu-miR-20a-5p, mmu-miR-20b-5p, mmu-miR-223-3p, mmu-miR-24-3p, mmu-miR-26a-5p, mmu-miR-291a-3p, mmu-miR-294-3p,
mmu-miR-295-3p, mmu-miR-297a-5p, mmu-miR-297b-3p, mmu-miR-297b-5p, mmu-miR-297c-5p, mmu-miR-301b-3p, mmu-miR-302a-3p, mmu-miR-302b-3p, mmu-miR-302d-3p, mmu-miR-3069-3p, mmu-miR-3093-3p, mmu-miR-3095-3p, mmu-miR-30e-5p, mmu-miR-3110-5p, mmu-miR-324-3p, mmu-miR-329-3p, mmu-miR-362-3p, mmu-miR-381-3p, mmu-miR-3969, mmu-miR-425-5p, mmu-miR-466a-3p, mmu-miR-466a-5p, mmu-miR-466d-3p, mmu-miR-466d-5p, mmu-miR-466e-3p,
mmu-miR-466e-5p, mmu-miR-466f-3p, mmu-miR-466i-3p, mmu-miR-466i-5p, mmu-miR-466k, mmu-miR-466l-5p, mmu-miR-466n-3p, mmu-miR-466p-5p, mmu-miR-467f, mmu-miR-467g, mmu-miR-489-3p, mmu-miR-5098, mmu-miR-5101, mmu-miR-511-3p, mmu-miR-5125, mmu-miR-5126, mmu-miR-539-3p, mmu-miR-541-5p, mmu-miR-669f-3p, mmu-miR-669m-3p, mmu-miR-669n, mmu-miR-7b-5p, mmu-miR-876-5p, mmu-miR-9-5p, mmu-miR-93-5p

microRNA set: negative regulation of sodium ion transmembrane transporter activity (GO:2000650)
